# regulation of cell proliferation involved in heart morphogenesis

Organism: Homo sapiens
Source: Gene Ontology annotations
Aspect: biological process
Evidence codes: ISS sequence or structural similarity

Any process that modulates the frequency, rate or extent of cell proliferation involved in heart morphogenesis.

Shown not to apply (1):
- ENG (endoglin): involved in, ISS

Further genes annotated to more specific terms (10):
BMP10, BMPR2, HAND2, MIR20A, NACA, NOTCH1, PIM1, RBPJ, SMAD4, TBX3

Identifier: GO:2000136
Parent terms: is a regulation of cell population proliferation
Regulates: regulates cell proliferation involved in heart morphogenesis
Child terms with annotated genes: regulation of cardioblast proliferation (4); negative regulation of cell proliferation involved in heart morphogenesis (4); positive regulation of cell proliferation involved in heart morphogenesis (5)
